chemoattractant activity
Danio rerio, Gene Ontology annotations

Providing the environmental signal that initiates the directed movement of a motile cell or organism towards a higher concentration of that signal.

Identifier: GO:0042056
Parent terms: is a receptor ligand activity
Aspect: molecular function
Evidence codes: IBA biological aspect of ancestor; IDA direct assay; IEA electronic annotation; IGI genetic interaction

Genes annotated directly (5):
- ccl33.3 (chemokine (C-C motif) ligand 33, duplicate 3): enables, IBA
- ccl39.2 (chemokine (C-C motif) ligand 39, duplicate 2): enables, IBA
- cxcl11.1 (C-X-C motif chemokine ligand 11, tandem duplicate 1): enables, IDA PMID:25573892; IGI with ZFIN:ZDB-GENO-150616-5 PMID:25573892; IEA
- cxcl11.6 (C-X-C motif chemokine ligand 11, tandem duplicate 6): enables, IDA PMID:25573892; IGI with ZFIN:ZDB-GENO-150616-5 PMID:25573892; IEA
- vegfaa (vascular endothelial growth factor Aa): enables, IBA

Genes annotated directly: enables, IEA (6):
- cxcl13 (C-X-C motif chemokine ligand 13)
- cxcl11.7 (C-X-C motif chemokine ligand 11, tandem duplicate 7)
- cxcl11.4 (C-X-C motif chemokine ligand 11, tandem duplicate 4)
- cxcl8a (C-X-C motif chemokine ligand 8a)
- cxcl11.3 (C-X-C motif chemokine ligand 11, tandem duplicate 3)
- cxcl8b.1 (C-X-C motif chemokine ligand 8b, tandem duplicate 1)
